Organism: Mus musculus
Source: TargetScan Mouse
Method: predicted from conserved seed matches in 3' UTRs; 8mer sites are usually the strongest, then 7mer-m8 and 7mer-A1

Predicted targets whose best site is 7mer-1a (74):
Chpf2, Zfp292, Ano8, B3gat2, Atp1b1, Rcor1, Ppp3ca, Bclaf1, Mtcl2, Ankhd1, Nbea, Gabrg2, Ephb3, Zfp831, Arl5b, Rnf186, Hoxb9, Zfhx3, Satb2, Qtman, Agap1, Celf2, Lif, Bfar, Ubr5,
Rgmb, Ccdc92b, Arfip1, Tmem260, Cnnm2, Stk39, Dgkg, Rsf1, Hoxc5, Ptprq, Nrarp, Hnrnpa3, Grin2a, Sla2, Obi1, Tmem127, Taok1, Clcn1, Nras, Acan, Matr3, Creb1, Dach1, Sall3, Phip,
Ppp1cc, Pgk1, Sema6a, Cux1, Snx12, Sinhcaf, Erlec1, Kmt5b, Bpnt2, Sdk2, Tlcd1, Agfg1, Meis1, Mtf2, Nexmif, Mast4, Ppp2cb, Senp6, Zfhx4, Prdm8, Rufy2, Dcun1d1, Cenpo, Rlim

Predicted targets whose best site is 7mer-m8 (97):
2510009E07Rik Aff4 Amph Ank3 Ap3m1 Arel1 Arhgap21 Arhgap9 Arl3 Armcx3 Atp5mc3 Atp8a2 Brd10 Cab39 Cacna1d Cbx6 Ccn3 Clrn1 Col14a1 Cpeb2 Csnk1g1 Ctnnd1 Cygb Dek Dhx40
Dip2c Dis3l2 Dync1i2 Efnb2 Elk3 Faap24 Fam135b Fgf10 Foxi1 Foxj3 Fst Git1 Gm20521 Gm28635 Gpr26 Grm1 Habp2 Hdlbp Herc2 Hipk3 Hnrnpd Hnrnpul2 Hsph1 Il1rapl1 Kcna4
Kcnc3 Larp4b Lcor Lpp Man1a2 Mapk6 Mbd5 Mef2c Mindy2 Mrc2 Msl2 Ndufaf7 Olfml1 Orc4 Pabpn1 Pak2 Pdcd10 Phf21a Pkp4 Pou2f2 Ppp2r3a Ptbp2 Ptp4a2 Rab2b Rhno1
Rhot1 Ryr2 S1pr1 Sdhaf2 Serp1 Serpine1 Slc16a1 Slc39a10 Socs7 Spats2l Srsf11 Syncrip Tfap2b Tgfb1 Thrb Txnl1 Uxs1 Vezf1 Ybx3 Zbtb34 Zbtb43 Zfp423

Predicted targets whose best site is 8mer (50):
Pomt2, Wapl, Gria3, Igf1, Sh3rf1, Dr1, Adat1, Tm9sf3, Cdc5l, Kcnb2, Dnajc6, Grin2b, Cep57, Zfp148, Zfp449, Dyrk1a, Neurod6, Baz2b, Rnf145, Scamp1, Pde3a, Brwd3, Dnajc27, Id1, Pln,
Cenpl, Fam174a, Adra1a, Tmem170b, Hnrnpab, Tmtc2, Pex5l, Ppp2r2a, Ulk1, Maml1, Ube2g1, Crebzf, Acvr1c, Bcor, Iffo2, Arih1, Rgs8, Chp2, Mbnl1, Ppp4r3a, Ptprn2, Cpeb1, Neto1, Ndnf, Polh

microRNA family: miR-425-5p/489-3p
